mitochondrial gene expression (GO:0140053)
Danio rerio, FishEnrichr library GO Biological Process 2018

Set type: genes annotated to a Gene Ontology biological process

Genes (19):
- iars2 (isoleucyl-tRNA synthetase 2, mitochondrial)
- mterf3 (mitochondrial transcription termination factor 3)
- mrpl2 (mitochondrial ribosomal protein L2)
- hars (histidyl-tRNA synthetase)
- mrpl16 (mitochondrial ribosomal protein L16)
- tefm (transcription elongation factor, mitochondrial)
- mrps7 (mitochondrial ribosomal protein S7)
- si:dkeyp-94h10
- gfm2 (GTP dependent ribosome recycling factor mitochondrial 2)
- rars2 (arginyl-tRNA synthetase 2, mitochondrial)
- ptcd3 (pentatricopeptide repeat domain 3)
- mrpl23 (mitochondrial ribosomal protein L23)
- mrpl47 (mitochondrial ribosomal protein L47)
- gatb (glutamyl-tRNA amidotransferase subunit B)
- mrpl12 (mitochondrial ribosomal protein L12)
- polrmt (polymerase (RNA) mitochondrial (DNA directed))
- lars2 (leucyl-tRNA synthetase 2, mitochondrial)
- tfb2m (transcription factor B2, mitochondrial)
- mrps24 (mitochondrial ribosomal protein S24)
